Set: amyotrophic lateral sclerosis; anoxia;
Species: Homo sapiens
Database: Harmonizome dataset GAD Gene-Disease Associations
Description: disease cluster belonging to disease group neurological (Genetic Association Database)
Set type: disease
Association: gene-disease associations curated from genetic association studies
Measurement: genetic association by data aggregation from genome-wide association and other genetic association studies

Genes (25):
- MMP12 (matrix metallopeptidase 12)
- IL18BP (interleukin 18 binding protein)
- SERPINE1 (serpin family E member 1)
- SPP1 (secreted phosphoprotein 1)
- ACTR5 (actin related protein 5)
- PTGS2 (prostaglandin-endoperoxide synthase 2)
- MMP1 (matrix metallopeptidase 1)
- ANGPTL4 (angiopoietin like 4)
- STC2 (stanniocalcin 2)
- CP (ceruloplasmin)
- WNT10B (Wnt family member 10B)
- HGF (hepatocyte growth factor)
- STC1 (stanniocalcin 1)
- CAV1 (caveolin 1)
- WNT5A (Wnt family member 5A)
- ANG (angiogenin)
- ROBO4 (roundabout guidance receptor 4)
- PDGFB (platelet derived growth factor subunit B)
- TYMP (thymidine phosphorylase)
- MIF (macrophage migration inhibitory factor)
- PGF (placental growth factor)
- INHBA (inhibin subunit beta A)
- RECK (reversion inducing cysteine rich protein with kazal motifs)
- TGFB1 (transforming growth factor beta 1)
- LEP (leptin)
